Organism: Homo sapiens
Source: Enrichr library Rummagene signatures
Set type: gene sets mined from supplementary tables of open-access papers
Resource: https://rummagene.com/

Labelled up (76):
- ACOT1 (acyl-CoA thioesterase 1)
- ACOT2 (acyl-CoA thioesterase 2)
- ADAMTS20 (ADAM metallopeptidase with thrombospondin type 1 motif 20)
- AFF3 (ALF transcription elongation factor 3)
- AIFM1 (apoptosis inducing factor mitochondria associated 1)
- ALAS1 (5'-aminolevulinate synthase 1)
- ASNS (asparagine synthetase (glutamine-hydrolyzing))
- CBX5 (chromobox 5)
- CD320 (CD320 molecule)
- CDIP1 (cell death inducing p53 target 1)
- CLEC7A (C-type lectin domain containing 7A)
- CUL4A (cullin 4A)
- DNAJB5 (DnaJ heat shock protein family (Hsp40) member B5)
- ECI1 (enoyl-CoA delta isomerase 1)
- ECSIT (ECSIT signaling integrator)
- EIF4G2 (eukaryotic translation initiation factor 4 gamma 2)
- ETFB (electron transfer flavoprotein subunit beta)
- FH (fumarate hydratase)
- FLNC (filamin C)
- GPR157 (G protein-coupled receptor 157)
- GYG1 (glycogenin 1)
- HADHB (hydroxyacyl-CoA dehydrogenase trifunctional multienzyme complex subunit beta)
- HMOX2 (heme oxygenase 2)
- HSD17B12 (hydroxysteroid 17-beta dehydrogenase 12)
- HSPB1 (heat shock protein family B (small) member 1)
- HSPB3 (heat shock protein family B (small) member 3)
- HSPB7 (heat shock protein family B (small) member 7)
- IFRD1 (interferon related developmental regulator 1)
- KLHDC3 (kelch domain containing 3)
- LDHA (lactate dehydrogenase A)
- LRPPRC (leucine rich pentatricopeptide repeat containing)
- MAP1LC3A (microtubule associated protein 1 light chain 3 alpha)
- MAP1LC3B (microtubule associated protein 1 light chain 3 beta)
- MAP1LC3B2 (microtubule associated protein 1 light chain 3 beta 2)
- MLYCD (malonyl-CoA decarboxylase)
- MTARC2 (mitochondrial amidoxime reducing component 2)
- NDUFA5 (NADH:ubiquinone oxidoreductase subunit A5)
- NDUFAB1 (NADH:ubiquinone oxidoreductase subunit AB1)
- NDUFC2 (NADH:ubiquinone oxidoreductase subunit C2)
- NDUFC2-KCTD14 (NDUFC2-KCTD14 readthrough)
- NDUFS8 (NADH:ubiquinone oxidoreductase core subunit S8)
- NMT1 (N-myristoyltransferase 1)
- NNT (nicotinamide nucleotide transhydrogenase)
- OGDH (oxoglutarate dehydrogenase)
- PA2G4 (proliferation-associated 2G4)
- PDHB (pyruvate dehydrogenase E1 subunit beta)
- PDK2 (pyruvate dehydrogenase kinase 2)
- PECR (peroxisomal trans-2-enoyl-CoA reductase)
- PER1 (period circadian regulator 1)
- PHB2 (prohibitin 2)
- PIGC (phosphatidylinositol glycan anchor biosynthesis class C)
- PNPLA2 (patatin like domain 2, triacylglycerol lipase)
- PPP1R3B (protein phosphatase 1 regulatory subunit 3B)
- PRMT5 (protein arginine methyltransferase 5)
- PSMG2 (proteasome assembly chaperone 2)
- RIGI (RNA sensor RIG-I)
- SH3KBP1 (SH3 domain containing kinase binding protein 1)
- SIK2 (salt inducible kinase 2)
- SLC25A12 (solute carrier family 25 member 12)
- SLC37A4 (solute carrier family 37 member 4)
- SLC38A4 (solute carrier family 38 member 4)
- SNRPG (small nuclear ribonucleoprotein polypeptide G)
- SNRPGP15 (small nuclear ribonucleoprotein polypeptide G pseudogene 15)
- SNX3 (sorting nexin 3)
- STRADB (STE20 related adaptor beta)
- TAF12 (TATA-box binding protein associated factor 12)
- TAMM41 (TAM41 mitochondrial translocator assembly and maintenance homolog)
- TIMM13 (translocase of inner mitochondrial membrane 13)
- TIMM17A (translocase of inner mitochondrial membrane 17A)
- TIMM44 (translocase of inner mitochondrial membrane 44)
- TRAK1 (trafficking kinesin protein 1)
- UQCRFS1 (ubiquinol-cytochrome c reductase, Rieske iron-sulfur polypeptide 1)
- UQCRFS1P1 (ubiquinol-cytochrome c reductase, Rieske iron-sulfur polypeptide 1 pseudogene 1)
- UTP11 (UTP11 small subunit processome component)
- VARS1 (valyl-tRNA synthetase 1)
- VDAC1 (voltage dependent anion channel 1)

Gene list: PMC3102668-pone.0019774.s020.xls-LR6 Vs LR5-up Regulation-Human Gene
Study: PMC3102668
